Organism: Homo sapiens
Source: Enrichr library Enrichr Submissions TF-Gene Coocurrence
Set type: genes that most often occur with a transcription factor in gene lists submitted by users
Resource: http://amp.pharm.mssm.edu/Enrichr

Genes (299):
ABCA1, ABI3BP, ACKR3, ACTA2, ACTN1, ADAM12, ADAM19, ADAMTS1, ADAMTS2, ADAMTS5, AEBP1, AHNAK, AKAP12, ANGPTL2, ANPEP, ANTXR1, ANXA1, ANXA2, ANXA3, ANXA5, APOE, AQP1, ASPN, AURKB, AXL,
B2M, BASP1, BGN, BHLHE40, BICC1, C1S, C3, CALD1, CAV1, CAVIN1, CAVIN2, CCDC80, CCL2, CCN1, CCN2, CCND1, CCND2, CD248, CD44, CDH11, CDH2, CDKN1A, CFH, CLU, COL11A1,
COL12A1, COL14A1, COL15A1, COL16A1, COL18A1, COL1A1, COL1A2, COL3A1, COL4A1, COL4A2, COL5A1, COL5A2, COL5A3, COL6A1, COL6A2, COL6A3, COL8A1, COLEC12, CPA4, CPE, CRIM1, CRISPLD2, CRYAB, CSF1, CTHRC1,
CTSB, CTSK, CXCL10, CXCL12, CYP1B1, DAB2, DCLK1, DCN, DDR2, DKK3, DLC1, DPT, DPYSL2, DPYSL3, DUSP1, EDNRA, EFEMP1, EFEMP2, EGFR, EGR1, EHD2, ELN, EMILIN1, EMP1, EMP3,
ENPP2, EPAS1, ETS1, F2R, FAP, FAT1, FAT4, FBLN1, FBLN2, FBLN5, FBN2, FERMT2, FGFR1, FHL1, FHL2, FILIP1L, FKBP10, FLNA, FLNB, FLNC, FLRT2, FN1, FOS, FRMD6, FSCN1,
FST, FSTL1, GAS6, GASK1B, GFPT2, GJA1, GLIPR2, GNG11, GPNMB, GPX3, GPX8, GREM1, GSN, HEG1, HMCN1, HOOK2, HSPG2, HTRA1, IFITM3, IGF1, IGFBP3, IGFBP4, IGFBP5, IGFBP6, IGFBP7,
IL1R1, INHBA, ISLR, ITGA11, ITGA5, ITGB1, JAG1, JUN, KCTD12, KLF4, LAMA2, LAMA4, LAMB1, LAMC1, LGALS1, LGALS3, LGALS3BP, LHFPL6, LMNA, LOX, LOXL1, LOXL2, LPAR1, LPL, LRIG1,
LRP1, LTBP1, LTBP2, LUM, MAP1B, MARCKS, MATN2, MCAM, MEST, MFAP2, MFAP4, MFAP5, MFGE8, MGP, MLF2, MME, MMP14, MMP2, MRC2, MSN, MXRA8, MYH10, MYH9, MYL9, MYLK,
MYOF, NCOA3, NIBAN1, NID1, NID2, NNMT, NRP1, NRP2, NT5E, NUAK1, OGN, OLFML2B, OLFML3, OSMR, PALLD, PAPPA, PCDHB16, PCOLCE, PDGFC, PDGFRA, PDGFRB, PHLDB2, PLAT, PLAU, PLK2,
PLOD2, PLPP3, PLXDC2, PMEPA1, PMP22, POSTN, PPIC, PRELP, PRNP, PROS1, PRRX1, PRSS23, PTGS2, PTP4A3, PTX3, PXDN, RBMS3, RCN3, S100A10, S100A4, S100A6, SDC2, SEMA3C, SERPINB8, SERPINE1,
SERPINE2, SERPINF1, SERPING1, SERPINH1, SFRP1, SFRP2, SGK1, SLIT2, SLIT3, SMIM29, SNAI2, SPARC, SPARCL1, SPP1, SULF1, SULF2, SVEP1, TAGLN, TCF4, TGFB1I1, TGFB2, TGFB3, TGFBI, TGFBR2, TGFBR3,
TGM2, THBD, THBS1, THBS2, THY1, TIMP1, TIMP2, TIMP3, TINAGL1, TM4SF1, TNC, TNS1, TPM1, TPM2, TUBA1A, TUBB6, TXNIP, VCAM1, VCAN, VCL, VGLL3, VIM, WNT5A, ZEB2

Set: FBN1
